# retromer complex

Organism: Drosophila melanogaster
Source: Gene Ontology annotations
Aspect: cellular component
Evidence codes: IBA biological aspect of ancestor; IDA direct assay; IEA electronic annotation; NAS non-traceable author statement

A conserved hetero-pentameric membrane-associated complex involved in retrograde transport from endosomes to the Golgi apparatus. The budding yeast retromer comprises Vps35p, Vps29p, Vps26p, Vps5p, and Vps17p. The mammalian complex shows slight variation in composition compared to yeast, and comprises SNX1 or SNX2, SNX5 or SNX6, VPS26A or VPS26B, VPS29, and VPS35.

Genes annotated directly (7):
- Snx3 (Sorting nexin 3): part of, NAS PMID:26172538
- Vps26 (Vacuolar protein sorting 26): part of, IDA PMID:18193032; NAS PMID:26172538
- TBC1D5 (TBC1 domain family member 5): part of, IBA
- Vps29 (Vacuolar protein sorting 29): part of, NAS PMID:26172538; IEA; IBA
- Snx6 (Sorting nexin 6): part of, NAS PMID:26172538
- Snx1 (Sorting nexin 1): part of, NAS PMID:26172538
- Vps35 (Vacuolar protein sorting 35): part of, NAS PMID:18160348; NAS PMID:26172538; IBA

Further genes annotated to more specific terms (1):
- CG4074 (uncharacterized protein)

Identifier: GO:0030904
Parent terms: is a membrane protein complex; part of endomembrane system
Child terms with annotated genes: retromer, tubulation complex (2); retromer, cargo-selective complex (4)
